PKP1 (Homo sapiens): relations recorded in curated interaction databases

PKP1 interacts with ACE2 (BioGRID) [PMID 36057605]; ALDH2 (BioGRID) [PMID 33961781]; ANXA2 (BioGRID) [PMID 24981860]; ANXA9 (BioGRID) [PMID 33961781]; ARAF (IntAct/BioGRID) [PMID 31980649]; ARMC8 (IntAct/BioGRID) [PMID 30482882]; ARPC1B (BioGRID) [PMID 36380368]; BICDL2 (IntAct/BioGRID) [PMID 32296183]; BIRC3 (BioGRID) [PMID 30948266]; BLMH (BioGRID) [PMID 24981860]; BMI1 (BioGRID) [PMID 24457600]; C18orf21 (BioGRID) [PMID 33961781]; CA8 (BioGRID) [PMID 26186194, 33961781]; CAPZA2 (BioGRID) [PMID 33961781]; CARD10 (IntAct/BioGRID) [PMID 32296183]; CASP14 (BioGRID) [PMID 24981860]; CCAT1 (BioGRID) [PMID 34431227]; CCDC51 (IntAct/BioGRID) [PMID 26186194, 28514442, 33961781]; CCDC8 (BioGRID) [PMID 24711643]; CCDC82 (IntAct/BioGRID) [PMID 28514442, 33961781]; CCNF (BioGRID) [PMID 36114006]; CCR1 (BioGRID) [PMID 33961781]; CD109 (BioGRID) [PMID 33961781]; CEP76 (IntAct/BioGRID) [PMID 32296183]; CFTR (IntAct) [PMID 26618866].
PKP1 interacts with CHD4 (BioGRID) [PMID 28977666]; CIDEA (IntAct/BioGRID) [PMID 26186194, 28514442, 33961781]; COASY (BioGRID) [PMID 26186194]; CPLANE2 (BioGRID) [PMID 26186194, 33961781]; CPLX3 (BioGRID) [PMID 33961781]; CSGALNACT1 (BioGRID) [PMID 33961781]; CTSD (BioGRID) [PMID 24981860]; CYLD (BioGRID) [PMID 27591049]; DDX24 (BioGRID) [PMID 35864588]; DDX39B (BioGRID) [PMID 32989256]; DDX3X (BioGRID) [PMID 34445801]; DSC1 (BioGRID/HPRD) [PMID 14673151, 24981860]; DSG1 (IntAct/BioGRID/HPRD) [PMID 9606214, 19136012, 24981860]; DSP (IntAct/BioGRID/HPRD) [PMID 10852826, 24981860]; FANCD2 (BioGRID) [PMID 31180492]; FBXL4 (IntAct/BioGRID) [PMID 28514442, 33961781]; FBXW7 (BioGRID) [PMID 33658012]; FCF1 (IntAct/BioGRID) [PMID 28514442, 33961781]; FHIP1A (IntAct) [PMID 34882091]; FLG (BioGRID) [PMID 24981860]; FLG2 (BioGRID) [PMID 24981860]; FNDC5 (BioGRID) [PMID 33961781]; FOS (BioGRID) [PMID 33961781]; FOXI2 (IntAct/BioGRID) [PMID 25609649]; FSTL1 (BioGRID) [PMID 33961781].
PKP1 interacts with GABARAPL1 (IntAct) [PMID 20562859]; GABARAPL2 (IntAct) [PMID 20562859]; GABPA (BioGRID) [PMID 33961781]; GOLGA2 (IntAct/BioGRID) [PMID 32296183]; GOSR1 (IntAct/BioGRID) [PMID 20562859]; GOT1 (BioGRID) [PMID 33961781]; GPATCH2L (BioGRID) [PMID 33961781]; GTF2IRD1 (IntAct/BioGRID) [PMID 26275350]; HCN1 (BioGRID) [PMID 33961781]; HNRNPA1 (BioGRID) [PMID 25324306]; HOOK2 (IntAct/BioGRID) [PMID 32296183]; HSF1 (BioGRID) [PMID 36339263]; HSF2BP (IntAct/BioGRID) [PMID 32296183]; HSPA1A (BioGRID) [PMID 32687490]; HSPA1B (BioGRID) [PMID 32687490]; HSPA7 (BioGRID) [PMID 32687490]; IVL (BioGRID) [PMID 24981860]; JADE1 (IntAct/BioGRID) [PMID 24981860]; KDELR2 (BioGRID) [PMID 33961781]; KIF3A (IntAct/BioGRID) [PMID 28514442, 33961781]; KRT14 (IntAct/BioGRID/HPRD) [PMID 10852826]; KRT15 (IntAct) [PMID 10852826]; KRT18 (IntAct) [PMID 10852826]; KRT5 (IntAct) [PMID 10852826]; KRT8 (IntAct/BioGRID/HPRD) [PMID 10852826].
PKP1 interacts with LATS1 (BioGRID) [PMID 35941108]; LNX1 (BioGRID) [PMID 29121065]; LRRK2 (IntAct) [PMID 31046837]; MBNL1 (BioGRID) [PMID 33961781]; MCM2 (BioGRID) [PMID 25963833]; MECOM (BioGRID) [PMID 23858473]; MICU3 (BioGRID) [PMID 33961781]; MOSPD2 (IntAct) [PMID 29858488]; MYC (IntAct/BioGRID) [PMID 25609649, 29467282]; NDUFS5 (BioGRID) [PMID 33961781]; NEK2 (BioGRID) [PMID 29863498]; NFKBID (IntAct/BioGRID) [PMID 32296183]; NRSN1 (BioGRID) [PMID 33961781]; OAZ3 (BioGRID) [PMID 33961781]; ODF2 (IntAct) [PMID 35709258]; OPN5 (BioGRID) [PMID 33961781]; OR2A4 (BioGRID) [PMID 33961781]; P2RX6 (BioGRID) [PMID 33961781]; PDE4DIP (BioGRID) [PMID 33961781]; PEMT (BioGRID) [PMID 33961781]; PHF11 (BioGRID) [PMID 33961781]; PHF8 (BioGRID) [PMID 33961781]; PI4KAP1 (BioGRID) [PMID 33961781]; PINK1 (BioGRID) [PMID 33961781]; PLD5 (BioGRID) [PMID 33961781].
PKP1 interacts with PMVK (BioGRID) [PMID 35271311]; POC5 (IntAct) [PMID 30845169]; POF1B (BioGRID) [PMID 24981860]; POLR2L (BioGRID) [PMID 33961781]; PPP2R2B (BioGRID) [PMID 33961781]; PRMT1 (BioGRID) [PMID 34728620]; PRNP (BioGRID) [PMID 36543142]; PRPF8 (BioGRID) [PMID 28515276]; PTDSS1 (BioGRID) [PMID 33961781]; RANBP9 (BioGRID) [PMID 34383978]; RBFOX1 (BioGRID) [PMID 33961781]; RBM24 (BioGRID) [PMID 26186194, 33961781]; RNF8 (BioGRID) [PMID 35831895]; SERPINB12 (BioGRID) [PMID 24981860]; SERPINB3 (BioGRID) [PMID 24981860]; SERPINB5 (BioGRID) [PMID 24981860]; SGO2 (BioGRID) [PMID 26186194, 33961781]; SLC37A4 (BioGRID) [PMID 33961781]; SMARCB1 (IntAct/BioGRID) [PMID 34591612]; SPICE1 (BioGRID) [PMID 33961781]; SRRT (BioGRID) [PMID 33961781]; SSUH2 (BioGRID) [PMID 33961781]; ST6GALNAC6 (BioGRID) [PMID 33961781]; STX17 (BioGRID) [PMID 33961781]; SUZ12 (BioGRID) [PMID 24457600].
PKP1 interacts with TARDBP (BioGRID) [PMID 20020773]; TEX10 (BioGRID) [PMID 33961781]; TFG (BioGRID) [PMID 26186194, 33961781]; TGM3 (BioGRID) [PMID 24981860]; TMT1A (BioGRID) [PMID 33961781]; TNS2 (IntAct/BioGRID) [PMID 25416956]; TUBG1 (BioGRID) [PMID 23443559]; UCHL5 (BioGRID) [PMID 21800051]; USP1 (IntAct/BioGRID) [PMID 19615732]; VIM (IntAct/BioGRID/HPRD) [PMID 10852826]; WIPI1 (IntAct/BioGRID) [PMID 20562859]; ZC3HC1 (BioGRID) [PMID 33961781]; ZDHHC19 (BioGRID) [PMID 33961781]; ZRANB1 (BioGRID) [PMID 35944360].
PKP1 is in a complex with TJP1 (CORUM) [PMID 27015268].